Relations of Homo sapiens MRPL51 in MSigDB transcription factor motif sets, through Pathway Commons

MRPL51 has its expression controlled by SP1; YY1; ZEB1.